Curated Gene Ontology annotations of one organism
Evidence codes: ISS sequence or structural similarity

host cell cytoplasm (cellular component, GO:0030430)
- gag-pol (Gag-pol polyprotein): located in, ISS
- gag (Gag polyprotein): located in, ISS

host cell late endosome membrane (cellular component, GO:0044185)
- gag-pol: located in, ISS

host cell plasma membrane (cellular component, GO:0020002)
- gag-pol: located in, ISS
- gag: located in, ISS

Organism: Murine leukemia virus (strain BM5 ECO)
